Organism: Homo sapiens
Source: Enrichr library Tabula Sapiens
Set type: marker genes of a cell type
Resource: https://tabula-sapiens-portal.ds.czbiohub.org/

Genes (100):
SFRP2, MT-ND5, COL3A1, A2M, FGF7, PDGFRB, NR2F1, MGP, REG1A, MT-CO1, STEAP4, MT-ND3, GSN, DDX5, COL6A2, LAMA2, MT2A, C1R, EDNRB, MT-CO2, COL1A1, NR4A1, NID1, IFITM3, NAMPT,
HNRNPU, MT-ATP6, ADAMTS1, DST, SON, MT-CO3, AHNAK, ACTG1, SLC20A1, CCN2, LAMB1, MT-ND2, SVEP1, PDGFRA, MMP2, CALD1, COL15A1, S100A6, HNRNPA2B1, FOS, COL4A2, PRSS2, KLF9, NFIB, COL4A1,
MT-ND1, LAMC1, APOD, IL6ST, RPL41, DDX17, COL1A2, MT-ND4L, C3, C1S, MCL1, CEBPB, MT-CYB, ZFP36, VMP1, EGR3, IGFBP4, EGR1, CLPS, IGFBP5, CRISPLD2, EEF1A1, THBS1, COL6A3, IGF1,
COL6A1, TXNIP, VIM, CCL2, CCDC80, NNMT, MT-ND6, TIMP1, GPX3, SERPINE1, IGFBP7, DCN, STAT3, MT-ND4, TIMP3, FBLN1, MFGE8, MT1X, ADH1B, FTH1, EMILIN1, LIMA1, SPARCL1, CEBPD, ZFP36L2

Set: Pancreas-fibroblast
